Relations of Homo sapiens TGFB1I1 in curated interaction databases, through Pathway Commons

TGFB1I1 interacts with APEX1 (BioGRID) [PMID 28986522]; AR (BIND/DIP/BioGRID/HPRD) [PMID 10075738, 11155740, 11779876, 11856738]; ATG16L1 (BioGRID) [PMID 37689310]; CBLB (BioGRID) [PMID 23145173]; CBLC (BioGRID) [PMID 23145173, 24831009]; CCNA1 (IntAct/BioGRID) [PMID 17353931]; CDKN2B (IntAct/BioGRID) [PMID 21988832]; CRKL (HPRD) [PMID 9858471]; CSK (BioGRID) [PMID 9858471]; CUL3 (BioGRID) [PMID 35563538]; ENG (IntAct/BioGRID) [PMID 31540324]; EP300 (HPRD) [PMID 14755691]; FKBP1A (HPRD) [PMID 12417722]; GIT1 (BioGRID/HPRD) [PMID 12153727, 17467235, 25742295]; GIT2 (HPRD) [PMID 10330411]; GP1BB (BioGRID) [PMID 20946164]; GP6 (BioGRID) [PMID 20946164]; HIPK3 (BIND/IntAct/BioGRID/HPRD) [PMID 15231748]; HOXA1 (IntAct/BioGRID) [PMID 21653829]; HSPB1 (BioGRID/HPRD) [PMID 11546764, 24831009, 25814672]; HSPB2 (BioGRID) [PMID 24831009]; ITCH (IntAct) [PMID 37219487]; ITGA4 (BIND/IntAct/HPRD) [PMID 10604475]; ITGB1 (IntAct) [PMID 10604475]; MAPK15 (HPRD) [PMID 16624805].
TGFB1I1 interacts with NCF1 (IntAct/BioGRID) [PMID 16330715, 20946164]; NEDD4 (IntAct) [PMID 37219487]; NEDD4L (BioGRID) [PMID 19953087]; NR3C1 (BioGRID/HPRD) [PMID 10848625]; PLA2G3 (IntAct/BioGRID) [PMID 21988832]; PLEKHH2 (IntAct) [PMID 22832517]; PPP1CA (IntAct) [PMID 25593058]; PTK2 (IntAct/BioGRID/HPRD) [PMID 9422762, 9756887, 9858471, 11463817, 21900206, 32707033]; PTK2B (IntAct/BioGRID/HPRD) [PMID 9422762, 9858471, 11856738, 16330715, 32707033]; PTPN12 (BioGRID/HPRD) [PMID 10092676]; PXN (BIND/BioGRID) [PMID 11463817, 15163412]; RNF123 (BioGRID) [PMID 29676528]; SDC4 (HPRD) [PMID 11805099]; SH2D1B (IntAct) [PMID 23322602]; SLC6A3 (BioGRID/HPRD) [PMID 12177201]; SMAD3 (BIND/BioGRID) [PMID 14755691, 15561701]; SMAD4 (BIND/BioGRID) [PMID 15561701]; SMAD7 (BioGRID) [PMID 18762808]; SVIL (HPRD) [PMID 11792840]; SWSAP1 (IntAct) [PMID 31665741]; TES (BioGRID) [PMID 28378594]; TGFBR2 (HPRD) [PMID 12421567]; TRAF4 (BIND/IntAct/BioGRID/HPRD) [PMID 12023963, 16330715, 20946164]; TRIM67 (BioGRID) [PMID 36215168]; UBQLN2 (BioGRID) [PMID 33277362].
TGFB1I1 interacts with UBQLN4 (IntAct/BioGRID/HPRD) [PMID 16713569]; VCL (BioGRID) [PMID 9858471]; VHL (IntAct/BioGRID) [PMID 17353931]; XPO1 (BioGRID) [PMID 26673895]; YAP1 (IntAct) [PMID 37219487].